GO term: cone photoreceptor disc membrane
Species: Canis lupus familiaris
Database: Gene Ontology annotations
Description: Stack of disc membranes located inside a cone photoreceptor outer segment, and containing densely packed molecules of opsin photoreceptor proteins that traverse the lipid bilayer. Cone disc membranes arise as evaginations of the ciliary membrane during the development of the cone outer segment and remain contiguous with the ciliary membrane.
Identifier: GO:0120201
Parent terms: is a ciliary membrane; is a photoreceptor disc membrane
Aspect: cellular component
Evidence codes: IEA electronic annotation

Genes annotated directly (2):
- GNAT2 (G protein subunit alpha transducin 2): is active in, IEA
- PDE6C (phosphodiesterase 6C): located in, IEA
